KRTAP5-8 (Homo sapiens): relations recorded in curated interaction databases

KRTAP5-8 interacts with CRCT1 (IntAct/BioGRID) [PMID 32296183]; HHEX (IntAct/BioGRID) [PMID 32296183]; WNT11 (IntAct/BioGRID) [PMID 32296183].